PRDM6 (PR/SET domain 6)
Homo sapiens, TransmiR v3, ChIP-seq

Level 1: binding at a predicted promoter (48):
- hsa-let-7a-3
- hsa-let-7b
- hsa-mir-10a
- hsa-mir-10b
- hsa-mir-1184-1
- hsa-mir-12115
- hsa-mir-12136
- hsa-mir-1255b-2
- hsa-mir-1257
- hsa-mir-1273c
- hsa-mir-1284
- hsa-mir-1289-1
- hsa-mir-1296
- hsa-mir-198
- hsa-mir-30a
- hsa-mir-3123
- hsa-mir-3137
- hsa-mir-3145
- hsa-mir-3619
- hsa-mir-3666
- hsa-mir-370
- hsa-mir-3919
- hsa-mir-4434
- hsa-mir-4451
- hsa-mir-4466
- hsa-mir-4486
- hsa-mir-466
- hsa-mir-4738
- hsa-mir-4740
- hsa-mir-4763
- hsa-mir-505
- hsa-mir-5087
- hsa-mir-548aq
- hsa-mir-548e
- hsa-mir-548v
- hsa-mir-5687
- hsa-mir-5705
- hsa-mir-603
- hsa-mir-605
- hsa-mir-6077
- hsa-mir-613
- hsa-mir-615
- hsa-mir-640
- hsa-mir-6760
- hsa-mir-6772
- hsa-mir-6800
- hsa-mir-6843
- hsa-mir-759

Level 2: binding at a promoter supported by high-throughput data (8):
- hsa-mir-194-1
- hsa-mir-181a-2
- hsa-mir-582
- hsa-mir-215
- hsa-mir-3134
- hsa-mir-181b-2
- hsa-mir-629
- hsa-mir-21
